Congenital myasthenic syndrome with mitochondrial defect
Homo sapiens, Orphanet rare diseases and associated genes

Identifier: ORPHA:716917
Parent terms: is a Congenital myasthenic syndrome associated with ubiquitously expressed proteins

Associated genes (2):
- SLC25A1 (solute carrier family 25 member 1): disease-causing germline mutation(s)
- TEFM (transcription elongation factor, mitochondrial): disease-causing germline mutation(s), PMID:37239850 PMID:36823193
